# selenium

Organism: Homo sapiens
Source: Harmonizome dataset GeneRIF Biological Term Annotations
Set type: biological term
Association: gene-biological term associations from literature-supported statements describing functions of genes
Measurement: association by literature curation

Genes (39):
- ACE (angiotensin I converting enzyme)
- AKT1 (AKT serine/threonine kinase 1)
- APEX1 (apurinic/apyrimidinic endodeoxyribonuclease 1)
- ATM (ATM serine/threonine kinase)
- BAX (BCL2 associated X, apoptosis regulator)
- BCL2 (BCL2 apoptosis regulator)
- CASP3 (caspase 3)
- CEACAM5 (CEA cell adhesion molecule 5)
- CLDN5 (claudin 5)
- FAS (Fas cell surface death receptor)
- GADD45A (growth arrest and DNA damage inducible alpha)
- GPX1 (glutathione peroxidase 1)
- GPX2 (glutathione peroxidase 2)
- GPX3 (glutathione peroxidase 3)
- GPX4 (glutathione peroxidase 4)
- H2AX (H2A.X variant histone)
- IL15 (interleukin 15)
- KLRK1 (killer cell lectin like receptor K1)
- MAPK14 (mitogen-activated protein kinase 14)
- MLH1 (mutL homolog 1)
- NFKB1 (nuclear factor kappa B subunit 1)
- NPPB (natriuretic peptide B)
- PCNA (proliferating cell nuclear antigen)
- SECISBP2 (SECIS binding protein 2)
- SELENBP1 (selenium binding protein 1)
- SELENOH (selenoprotein H)
- SELENOK (selenoprotein K)
- SELENOP (selenoprotein P)
- SELENOW (selenoprotein W)
- SEPHS1 (selenophosphate synthetase 1)
- SEPHS2 (selenophosphate synthetase 2)
- SEPSECS (Sep (O-phosphoserine) tRNA:Sec (selenocysteine) tRNA synthase)
- SLC4A1 (solute carrier family 4 member 1 (Diego blood group))
- TP53 (tumor protein p53)
- TXN (thioredoxin)
- TXNRD1 (thioredoxin reductase 1)
- TXNRD2 (thioredoxin reductase 2)
- VEGFA (vascular endothelial growth factor A)
- WRN (WRN RecQ like helicase)
